# Endothelial cell, Blood brain barrier

Organism: Mus musculus
Source: CellMarker 2.0
Tissue: Blood brain barrier
Condition: normal

Marker genes (1):
- Pecam1 (platelet/endothelial cell adhesion molecule 1): experiment (PMID 34524687)

Cell Ontology: CL:0000115
Papers: Control of hippocampal prothrombin kringle-2 (pKr-2) expression reduces neurotoxic symptoms in five familial Alzheimer's disease mice. British journal of pharmacology 2021 (PMID 34524687)
